Bernard-Soulier syndrome type A2
Homo sapiens, Alliance of Genome Resources disease annotations

A Bernard-Soulier syndrome characterized by autosomal dominant inheritance of mild to moderate bleeding tendency, thrombocytopenia, and an increased mean platelet size that has material basis in heterozygous mutations in the GP1BA gene on chromosome 17p.

Identifier: DOID:0111059
Synonyms: Bernard-Soulier syndrome, type A2, autosomal dominant; BSSA2
Parent terms: is a Bernard-Soulier syndrome
Evidence codes: IAGP association of genotype and phenotype

Associated genes (1):
- GP1BA (glycoprotein Ib platelet subunit alpha): implicated, IAGP
